# brain sarcoma

Organism: Homo sapiens
Source: Harmonizome dataset DISEASES Text-mining Gene-Disease Association Evidence Scores
Set type: disease
Association: gene-disease associations from automated text-mining of biomedical literature
Measurement: association by text-mining

Genes (7):
HBA1, F8, JUN, HBA2, CD163, CD68, MLANA
